Organism: Homo sapiens
Source: Probes & Drugs

Targets (10):
- ALDH1A1 (aldehyde dehydrogenase 1 family member A1): biochemical pActivity 4.5
- ALOX15 (arachidonate 15-lipoxygenase): biochemical pActivity 4.5
- ATM (ATM serine/threonine kinase): biochemical pActivity 4.45
- CDC25B (cell division cycle 25B): cellular pActivity 4.5
- CYP3A4 (cytochrome P450 family 3 subfamily A member 4): biochemical pActivity 4.5
- HPGD (15-hydroxyprostaglandin dehydrogenase): biochemical pActivity 5.0
- HSD17B10 (hydroxysteroid 17-beta dehydrogenase 10): biochemical pActivity 4.5
- LEF: biochemical pActivity 4.6
- TP53 (tumor protein p53): biochemical pActivity 8.49
- TSHR (thyroid stimulating hormone receptor): biochemical pActivity 4.2

Compound: N-phenylnaphthalen-1-amine
